Organism: Gallus gallus
Source: Gene Ontology annotations
Aspect: cellular component
Evidence codes: IBA biological aspect of ancestor; IEA electronic annotation

Genes annotated directly (3):
- KNTC1 (kinetochore associated 1): part of, IBA; IEA
- ZW10 (zw10 kinetochore protein): part of, IBA
- ZWILCH (zwilch kinetochore protein): part of, IEA; IBA

GO term: RZZ complex
A kinetochore component required for both meiotic and mitotic spindle assembly checkpoints.
Identifier: GO:1990423
Synonyms: Rod-Zwilch-Zw10 complex
Parent terms: is a protein-containing complex; part of kinetochore
